Relations of Homo sapiens USP5 in curated interaction databases, through Pathway Commons

USP5 interacts with AAR2 (BioGRID) [PMID 28515276]; ACTA1 (BioGRID) [PMID 35831314]; ACTG1 (BioGRID) [PMID 35831314]; AGL (BioGRID) [PMID 26344197]; AGR2 (BioGRID) [PMID 30575818]; AHCY (IntAct) [PMID 28877994]; APP (BioGRID) [PMID 21832049]; AR (BioGRID) [PMID 35785414]; ARMC5 (BioGRID) [PMID 35687106]; ATG16L1 (BioGRID) [PMID 30196744]; ATP6V1A (BioGRID) [PMID 22939629]; AURKA (BioGRID) [PMID 33669244]; BAP1 (BioGRID) [PMID 35446349]; BCL2L14 (IntAct/BioGRID) [PMID 30833792]; BRD4 (BioGRID) [PMID 32416067]; CACNA1H (BioGRID) [PMID 25889575, 27130589, 31455361]; CAV1 (IntAct/BioGRID) [PMID 31980649]; CCND1 (BioGRID) [PMID 34483932, 34858787]; CCT6A (BioGRID) [PMID 22939629]; CD274 (BioGRID) [PMID 34741014]; CDC34 (BioGRID) [PMID 22863883]; CEP19 (IntAct/BioGRID) [PMID 26638075]; CEP63 (IntAct) [PMID 35709258]; CFTR (IntAct) [PMID 36012204]; CLNS1A (BioGRID) [PMID 22863883].
USP5 interacts with COPB2 (BioGRID) [PMID 35831314]; COPS5 (BioGRID) [PMID 31950832]; CORO1B (BioGRID) [PMID 35831314]; CTTN (IntAct) [PMID 28877994]; CUL7 (BioGRID) [PMID 31343991]; DAZAP2 (IntAct/BioGRID) [PMID 25416956]; DCTN5 (BioGRID) [PMID 35831314]; DUSP19 (BioGRID) [PMID 28675297]; DUSP22 (BioGRID) [PMID 28675297]; DVL2 (IntAct/BioGRID/HPRD) [PMID 16189514]; E2F4 (BioGRID) [PMID 35253629]; EFTUD2 (BioGRID) [PMID 28515276]; ELAVL1 (BioGRID) [PMID 33377647]; ENTREP1 (IntAct) [PMID 34927784]; EP300 (BioGRID) [PMID 30110629]; FAS (BioGRID) [PMID 34917906]; FMR1 (IntAct) [PMID 31413325]; FOXM1 (BioGRID) [PMID 26912724, 28807830]; G3BP1 (BioGRID) [PMID 26777405, 29567855]; GNPDA1 (BioGRID) [PMID 22863883]; GOLGA4 (BioGRID) [PMID 35831314]; GRB2 (BioGRID) [PMID 35831314]; HDAC2 (BioGRID) [PMID 31727867]; HERC4 (BioGRID) [PMID 22863883]; HLA-A (IntAct) [PMID 34591642].
USP5 interacts with HMGCS1 (BioGRID) [PMID 35831314]; HNF4A (BIND) [PMID 14988562]; HNRNPA1 (BioGRID) [PMID 33319070]; HNRNPUL1 (BioGRID) [PMID 35831314]; HS1BP3 (BioGRID) [PMID 35831314]; HSCB (IntAct/BioGRID) [PMID 28380382]; HSPA1A (BioGRID) [PMID 32687490]; HSPA1B (BioGRID) [PMID 32687490]; HSPA7 (BioGRID) [PMID 32687490]; IFI30 (BioGRID) [PMID 35831314]; IKBKB (BioGRID) [PMID 33060560]; IPO9 (BioGRID) [PMID 22863883]; ISG15 (BioGRID) [PMID 35962463]; ITCH (BioGRID) [PMID 26508657]; KBTBD4 (BioGRID) [PMID 33417871]; KCNK3 (IntAct) [PMID 36012204]; KDM5C (BioGRID) [PMID 22939629]; KIF23 (BioGRID) [PMID 31586073]; KLF4 (BioGRID) [PMID 34114341]; LAGE3 (BioGRID) [PMID 26344197]; LIG1 (BioGRID) [PMID 35831314]; LMBR1L (BioGRID) [PMID 31073040]; LRRK2 (IntAct) [PMID 31046837]; MAF (BioGRID) [PMID 28933784, 31197245, 32842143]; MAFB (BioGRID) [PMID 28933784].
USP5 interacts with MAPT (IntAct) [PMID 32812023, 35063084]; MCTS1 (BioGRID) [PMID 22863883]; METTL3 (BioGRID) [PMID 33217317]; MLH1 (BioGRID) [PMID 26344197]; MOV10 (BioGRID) [PMID 22658674]; MYC (BioGRID) [PMID 29467282]; MYCN (BioGRID) [PMID 33658627]; NAPA (IntAct) [PMID 28877994]; NAPG (IntAct) [PMID 28877994]; NFS1 (BioGRID) [PMID 35831314]; NLRP3 (BioGRID) [PMID 34486483]; NT5C2 (BioGRID) [PMID 22863883]; NTRK1 (BioGRID) [PMID 25921289]; NUDCD1 (BioGRID) [PMID 35831314]; NXF1 (BioGRID) [PMID 22658674]; OGDH (BioGRID) [PMID 35831314]; OPTN (BioGRID) [PMID 35831314]; OSBPL8 (BioGRID) [PMID 31410188]; OTULIN (BioGRID) [PMID 31541095]; OXSR1 (BioGRID) [PMID 22863883]; P4HB (BioGRID) [PMID 22863883]; PABPC1 (BioGRID) [PMID 29567855]; PABPN1 (BioGRID) [PMID 35831314]; PARP1 (BioGRID) [PMID 35013556]; PBK (BioGRID) [PMID 22939629].
USP5 interacts with PCNA (BioGRID) [PMID 22863883]; PGRMC1 (BioGRID) [PMID 31067491]; PHGDH (IntAct) [PMID 28877994]; PIH1D1 (BioGRID) [PMID 28515276]; PJA1 (BioGRID) [PMID 22626734]; PLA2G2A (BioGRID) [PMID 22118674]; PLEKHA4 (BioGRID) [PMID 31091453]; PLEKHA7 (IntAct) [PMID 28877994]; PMS1 (BioGRID) [PMID 17148452]; PPP1CB (BioGRID) [PMID 35831314]; PPP1R14B (BioGRID) [PMID 36484700]; PRC1 (BioGRID) [PMID 31586073]; PRDX1 (BioGRID) [PMID 22939629]; PRKAB1 (IntAct) [PMID 17353931]; PRKDC (BioGRID) [PMID 35831314]; PRKN (BioGRID) [PMID 35256949]; PRMT3 (BioGRID) [PMID 35831314]; PSMA3 (BioGRID) [PMID 22079093]; PSMA5 (BioGRID) [PMID 35831314]; PSME1 (BioGRID) [PMID 22939629]; RAB11B (BioGRID) [PMID 35831314]; RAC2 (BioGRID) [PMID 31871319]; RAD18 (BioGRID) [PMID 24454762]; RAD23A (BioGRID) [PMID 19013454, 22863883]; RAD23B (IntAct/BioGRID) [PMID 16712842].
USP5 interacts with RAP1B (BioGRID) [PMID 35831314]; RBMX (BioGRID) [PMID 35831314]; RFFL (BioGRID) [PMID 22626734]; RNF11 (BIND/IntAct/BioGRID/HPRD) [PMID 15231748, 23751493]; RNF216 (IntAct/BioGRID) [PMID 32296183]; RPN1 (IntAct) [PMID 28877994]; RPRD1B (IntAct) [PMID 28877994]; RPS27A (DIP) [PMID 16007098]; RPSA (IntAct) [PMID 28877994]; RRBP1 (IntAct) [PMID 28877994]; RSPRY1 (IntAct) [PMID 28877994]; SAE1 (BioGRID) [PMID 35831314]; SAFB (IntAct/BioGRID) [PMID 28877994, 35831314]; SDC4 (IntAct) [PMID 28877994]; SEC13 (IntAct) [PMID 28877994]; SEC23A (IntAct) [PMID 28877994]; SEC23B (IntAct) [PMID 28877994]; SEC24C (IntAct) [PMID 28877994]; SEH1L (IntAct) [PMID 28877994]; SEMA7A (IntAct) [PMID 28877994]; SEPHS1 (IntAct) [PMID 28877994]; SEPTIN2 (IntAct) [PMID 28877994]; SEPTIN7 (IntAct) [PMID 28877994]; SERPINH1 (IntAct) [PMID 28877994]; SET (IntAct) [PMID 28877994].
USP5 interacts with SETD1A (IntAct) [PMID 28877994]; SF1 (IntAct) [PMID 28877994]; SFPQ (IntAct) [PMID 28877994]; SGF29 (IntAct) [PMID 28877994]; SGTA (IntAct/BioGRID) [PMID 28877994, 35895711]; SH3GL1 (IntAct) [PMID 28877994]; SH3KBP1 (IntAct) [PMID 28877994]; SHKBP1 (IntAct) [PMID 28877994]; SIPA1L3 (IntAct) [PMID 28877994]; SIRT7 (BioGRID) [PMID 22586326]; SLBP (IntAct) [PMID 28877994]; SMARCB1 (BioGRID) [PMID 35831314]; SMN1 (IntAct) [PMID 28877994]; SMN2 (IntAct) [PMID 28877994]; SMTN (IntAct) [PMID 28877994]; SMURF1 (BioGRID) [PMID 20804422, 27133717, 32683298]; SNAI2 (BioGRID) [PMID 30809294]; SNRNP70 (IntAct) [PMID 28877994]; SNW1 (IntAct) [PMID 28877994]; SNX27 (BioGRID) [PMID 34315543]; SNX9 (IntAct) [PMID 28877994]; SORBS1 (IntAct) [PMID 28877994]; SORBS2 (IntAct) [PMID 28877994]; SPART (IntAct/BioGRID) [PMID 32296183]; SPINT1 (IntAct) [PMID 28877994].
USP5 interacts with SPTAN1 (IntAct) [PMID 28877994]; SPTBN1 (IntAct) [PMID 28877994]; SQSTM1 (IntAct) [PMID 28877994]; SRC (IntAct) [PMID 28877994]; SRRM2 (IntAct) [PMID 28877994]; SRRT (IntAct) [PMID 28877994]; SRSF3 (BioGRID) [PMID 35831314]; SSR1 (IntAct) [PMID 28877994]; STIP1 (BioGRID) [PMID 33239621]; STK33 (BioGRID) [PMID 22451720]; STOML2 (IntAct) [PMID 28877994]; STON2 (IntAct) [PMID 28877994]; STUB1 (BioGRID) [PMID 26344197]; SUMO2 (BioGRID) [PMID 32786267]; TADA3 (IntAct/BioGRID/HPRD) [PMID 16189514]; TCEAL1 (BioGRID) [PMID 33961781]; TCEAL4 (BioGRID) [PMID 22863883]; TGOLN2 (BioGRID) [PMID 35696571]; THTPA (BioGRID) [PMID 22939629]; TIPARP (BioGRID) [PMID 35439318]; TMEM239 (IntAct/BioGRID) [PMID 25416956, 32296183]; TMEM31 (BioGRID) [PMID 33961781]; TMOD3 (BioGRID) [PMID 26344197]; TNFRSF10D (IntAct) [PMID 17353931]; TP53 (BioGRID) [PMID 32807901].
USP5 interacts with TPP1 (IntAct) [PMID 32814053]; TPT1 (BioGRID) [PMID 28846114]; TRAF6 (BioGRID) [PMID 20622874, 32214906]; TRIM25 (BioGRID) [PMID 29117863]; TRIM26 (BioGRID) [PMID 23105109]; TRIM39 (BioGRID) [PMID 23105109]; TRIM5 (BioGRID) [PMID 23105109]; TRIM54 (BioGRID) [PMID 22626734]; TRIM55 (BioGRID) [PMID 22626734]; TRIM63 (BioGRID) [PMID 22626734]; TRIM67 (BioGRID) [PMID 36215168]; TRIM8 (IntAct/BioGRID) [PMID 32296183]; TRIML1 (BioGRID) [PMID 19156909]; TRNT1 (BioGRID) [PMID 22863883]; TUFM (BioGRID) [PMID 31281542]; TWF1 (BioGRID) [PMID 22863883]; TXNDC17 (BioGRID) [PMID 22939629]; TXNL1 (BioGRID) [PMID 22939629]; UBA1 (BioGRID) [PMID 25207809]; UBA2 (BioGRID) [PMID 35831314]; UBA5 (BioGRID) [PMID 22939629]; UBA52 (DIP) [PMID 16007098]; UBB (IntAct/DIP) [PMID 16007098, 32814053]; UBC (IntAct/DIP/BioGRID) [PMID 8841133, 16007098, 16564012, 17550899, 17692280, 17980597 and 28 more]; UBE2H (BioGRID) [PMID 22939629].
USP5 interacts with UBE2S (BioGRID) [PMID 20622874]; UBP1 (BioGRID) [PMID 22939629]; UBR1 (BioGRID) [PMID 22939629]; UBTD2 (BioGRID) [PMID 25207809]; UCHL3 (BioGRID) [PMID 22939629]; UCHL5 (BioGRID) [PMID 34761751]; URM1 (BioGRID) [PMID 22939629]; USP13 (IntAct/BioGRID) [PMID 19615732, 31281542]; USP28 (BioGRID) [PMID 22626734]; USP32P2 (BioGRID) [PMID 19615732]; WARS1 (BioGRID) [PMID 22863883]; WWP2 (BioGRID) [PMID 31048545, 35331737]; XIAP (BioGRID) [PMID 22939629]; XPO1 (BioGRID) [PMID 35831314]; XPOT (BioGRID) [PMID 35831314]; XRCC5 (BioGRID) [PMID 35831314]; YTHDF1 (BioGRID) [PMID 26344197]; YTHDF2 (BioGRID) [PMID 26344197]; ZFP91 (BioGRID) [PMID 22939629]; ZNF593 (BioGRID) [PMID 22939629]; ZRANB1 (BioGRID) [PMID 35944360].